Organism: Homo sapiens
Source: Enrichr library Rare Diseases AutoRIF ARCHS4 Predictions
Set type: genes associated with a disease
Resource: https://amp.pharm.mssm.edu/geneshot/

Genes (200):
AAMDC, ABCA1, ABCA6, ABCC6, ACAA2, ACAT1, ACO1, ACSM2A, ACSM2B, ACSM5, ADRA1A, AIFM2, AK4, AK6, ALDH6A1, ALDH9A1, ALG11, ARHGAP28, AS3MT, ATP5F1C, BHMT2, C17orf75, C6orf62, CA14, CBR4,
CCDC122, CCDC150, CCL16, CCNC, CD40, CENPL, CEP112, CEP295, CEP76, CHP1, CNIH4, CNOT10, CPN2, CRYZ, CSNK1A1, CSPG4P12, CSTF1, CTD-2311M21.2, CYB5A, CYP51A1, CYP8B1, DBI, DBT, DCAF10, DCAF13,
DFFA, DLD, DMGDH, DNAJC24, DNAJC3, DPH6, ECHS1, ECI2, EFCAB6, EHHADH, EIF4E, ENAH, ERVMER34-1, FGGY, FTL, FZD4, GATM, GHR, GLYAT, GLYATL1, GPAM, GTF2H2, GYG2, HACD3, HAT1,
HESX1, HIBCH, HIGD1A, HLTF, HMGCL, HSD17B13, HTN1, IDH1, IL10, KCNH6, KIFBP, KLB, LCLAT1, LHFPL5, LIN7C, LSM12, MAP3K15, MAPK1IP1L, METTL5, MGST1, MICU2, MMP19, MMS22L, MORF4L1, MPC2,
MPDZ, MRPL42, MTCYBP16, MTRES1, MZT1, NAA15, NDUFA9, NDUFAF7, NOS2P3, NPAP1, NPFFR1, NUDT19, NUDT9, OCLN, OLA1P3, OSTC, PAAF1, PGM3, PHACTR2, PIPOX, PIR, PMCHL1, PNPLA4, PNPT1, PPP1CB,
PRDM7, PRDX3, PRXL2A, PRXL2C, PSMA3, PSMB5, PSMB6, PSMD11, PSMD12, PTGIR, PTGR1, PTGR2, RANBP17, RBM7, RDH16, RIDA, RO60, RP11-153M7.3, RP11-74M13.4, RP3-340B19.2, RP3-401D24.1, RP5-1000K24.2, SAR1A, SAR1B, SDHD,
SERPINA10, SGPL1, SHMT1, SKA1, SLC16A1, SLC16A10, SLC25A13, SLC25A16, SLC27A5, SMAD2, SMIM20, SMIM30, SPATA6L, SRP19, SRP9, STXBP4, SUMO1, TBL1XR1, TCEANC2, TCF23, TMEM138, TMEM209, TMEM236, TMEM33, TMEM37,
TMEM41B, TMEM67, TMEM97, TMTC3, TOR1AIP2, TSPAN10, TXNL1, UBE4A, UEVLD, UGGT2, UGT2B15, WDR72, WTAP, XPNPEP3, XRCC2, ZNF121, ZNF286A, ZNF383, ZNF714, ZNF716, ZNF730, ZNF793, ZNF826P, ZNF829, ZNF969P

Gene set: Multiple carboxylase deficiency biotin responsive
